Organism: Candidozyma auris
Source: Gene Ontology annotations
Aspect: biological process
Evidence codes: IEA electronic annotation

Genes annotated directly (2):
- B9J08_002807: acts upstream of or within, IEA
- B9J08_004938: acts upstream of or within, IEA

GO term: lipid droplet formation
A process that results in the assembly, arrangement of constituent parts of a lipid droplet.
Identifier: GO:0140042
Synonyms: adiposome formation; lipid body formation; lipid particle formation
Parent terms: is a lipid droplet organization; is a membraneless organelle assembly; part of lipid storage
